Organism: Rattus norvegicus
Source: Rat Genome Database disease ontology annotations
Evidence codes: ISO sequence orthology; ISS sequence or structural similarity

Genes annotated directly (1):
- Acbd5 (acyl-CoA binding domain containing 5): ISO from OMIM; ISO from ClinVar PMID:25741868; ISS from MouseDO

Disease: retinal dystrophy with leukodystrophy
A peroxisomal disease that is characterized by a peroxisomal enzyme deficiency caused by impaired very long chain fatty acid (VLCFA) metabolism and that has material basis in homozygous mutation in the ACBD5 gene on chromosome 10p12.
Identifier: DOID:0080946
Synonyms: ACBD5 deficiency; RDLKD
Parent terms: is a autosomal recessive disease; is a leukodystrophy; is a retinal disease; is a peroxisomal disease
